AC005363.9
Homo sapiens, miEAA, NPInter mature

microRNAs (2):
hsa-miR-425-5p, hsa-miR-455-3p
